Organism: Homo sapiens
Source: miEAA, miRTarBase mature

microRNAs (1):
hsa-miR-18a-5p

microRNA set: BCL2L10
